Organism: Homo sapiens
Source: Harmonizome dataset Pathway Commons Protein-Protein Interactions
Set type: interacting protein
Association: protein-protein associations from low-throughput or high-throughput protein-protein interaction data
Measurement: association by data aggregation

Genes (26):
PPIB, HABP2, FYN, KLK6, PLOD1, CRTAP, DCN, PLOD3, COLGALT2, FBLN2, OSM, MMP9, ANTXR2, FN1, SERPINE2, P3H1, PLOD2, SAA1, ITGAV, P3H2, P3H3, CD93, TGFBI, UBC, COLGALT1,
MATN2

Set: COL4A4
collagen, type IV, alpha 4. This gene encodes one of the six subunits of type IV collagen, the major structural component of basement membranes. This particular collagen IV subunit, however, is only found in a subset of basement membranes. Like the other members of the type IV collagen gene family, this gene is organized in a head-to-head conformation with another type IV collagen gene so that each gene pair shares a common promoter. Mutations in this gene are associated with type II autosomal recessive Alport syndrome (hereditary glomerulonephropathy) and with familial benign hematuria (thin basement membrane disease). Two transcripts, differing only in their transcription start sites, have been identified for this gene and, as is common for collagen genes, multiple polyadenylation sites are found in the 3' UTR. [provided by RefSeq, Jul 2008] (NCBI Entrez Gene Database, 1286)
Link: http://www.ncbi.nlm.nih.gov/gene/1286
